XPR1
Homo sapiens, miEAA, miRTarBase mature

microRNAs (25):
hsa-miR-150-5p, hsa-miR-32-5p, hsa-miR-2116-3p, hsa-miR-4713-5p, hsa-miR-365a-3p, hsa-miR-6796-3p, hsa-miR-5189-3p, hsa-miR-513a-3p, hsa-miR-382-5p, hsa-miR-6814-5p, hsa-miR-92a-3p, hsa-miR-6818-3p, hsa-miR-92b-3p, hsa-miR-1251-3p, hsa-miR-155-5p, hsa-miR-365b-3p, hsa-miR-7-5p, hsa-miR-493-3p, hsa-miR-455-3p, hsa-miR-320b, hsa-miR-205-5p, hsa-miR-532-3p, hsa-miR-3606-3p, hsa-miR-375-3p, hsa-miR-513c-3p
